Organism: Homo sapiens
Source: GenCC gene-disease validity submissions

Genes (1):
- FERRY3 (FERRY endosomal RAB5 effector complex subunit 3): strong (autosomal recessive, Ambry Genetics); strong (autosomal recessive, Labcorp Genetics (formerly Invitae)) PMID:25558065 PMID:27311568

Disease: intellectual developmental disorder, autosomal recessive 66
Identifier: MONDO:0032605
